lymph vessel morphogenesis
Danio rerio, Gene Ontology annotations

The process in which the anatomical structures of lymph vessels are generated and organized. The lymph vessel is the vasculature carrying lymph.

Identifier: GO:0036303
Parent terms: is a anatomical structure morphogenesis; part of lymph vessel development
Child terms with annotated genes: lymphangiogenesis (26)
Aspect: biological process
Evidence codes: IBA biological aspect of ancestor; IEA electronic annotation; IMP mutant phenotype

Genes annotated directly (3):
- kif11 (kinesin family member 11): acts upstream of or within, IMP PMID:41427784
- dhx15 (DEAH-box helicase 15): acts upstream of or within, IMP PMID:34654883
- svep1 (sushi, von Willebrand factor type A, EGF and pentraxin domain containing 1): acts upstream of or within, IMP PMID:28179430 | involved in, IBA; IEA

Further genes annotated to more specific terms (26):
arap3 cad ccbe1 e2f7 e2f8 elmo1 hhex iqsec1a itga9 kdrl lyve1a mafba mcamb notch1b notch2 nr2f2 pkd1a pkd1b pkd2 prox1a psen1 sox18 syk vcam1a vcam1b
wnt5b
